# CDK5RAP1

Organism: Homo sapiens
Source: miEAA, miRTarBase mature

microRNAs (1):
hsa-miR-16-5p
